Organism: Danio rerio
Source: Alliance of Genome Resources disease annotations (part 2 of 2)
Evidence codes: IEA electronic annotation

Associated genes, continued:
- meox2a: marker via orthology, IEA based on Meox2 (Rno)
- meox2b: marker via orthology, IEA based on Meox2 (Rno)
- mespba: implicated via orthology, IEA based on MESP1 (Hsa)
- mespbb: implicated via orthology, IEA based on MESP1 (Hsa)
- mfn2: marker via orthology, IEA based on Mfn2 (Rno)
- mgp: implicated via orthology, IEA based on MGP (Hsa)
- mhc1uba: implicated via orthology, IEA based on HFE (Hsa)
- mhc1uma (major histocompatibility complex class I UMA): implicated via orthology, IEA based on HFE (Hsa)
- mhc1zba: implicated via orthology, IEA based on HFE (Hsa)
- mhc1zca: implicated via orthology, IEA based on HFE (Hsa)
- mhc1zda: implicated via orthology, IEA based on HFE (Hsa)
- mhc1zea: implicated via orthology, IEA based on HFE (Hsa)
- mhc1zfa: implicated via orthology, IEA based on HFE (Hsa)
- mhc1zja: implicated via orthology, IEA based on HFE (Hsa)
- mif: marker via orthology, IEA based on MIF (Hsa), Mif (Rno)
- mir196a-1: implicated via orthology, IEA based on MIR196A2 (Hsa)
- mir196c: implicated via orthology, IEA based on MIR196A2 (Hsa)
- mir499a: implicated via orthology, IEA based on MIR499A (Hsa)
- mmp13b: implicated via orthology, IEA based on Mmp13 (Rno)
- mmp14a: implicated via orthology, IEA based on MMP14 (Hsa) | marker via orthology, IEA based on Mmp14 (Rno)
- mmp14b: implicated via orthology, IEA based on MMP14 (Hsa) | marker via orthology, IEA based on Mmp14 (Rno)
- mmp2: marker via orthology, IEA based on Mmp2 (Rno)
- mmp30: implicated via orthology, IEA based on MMP3 (Hsa)
- mmp9: marker via orthology, IEA based on MMP9 (Hsa), Mmp9 (Rno) | implicated via orthology, IEA based on MMP9 (Hsa); IEA based on Mmp9 (Rno)
- mt-nd2: implicated via orthology, IEA based on MT-ND2 (Hsa)
- mthfr: implicated via orthology, IEA based on MTHFR (Hsa)
- mtor: implicated via orthology, IEA based on Mtor (Rno)
- mxa: marker via orthology, IEA based on MX1 (Hsa)
- mxb: marker via orthology, IEA based on MX1 (Hsa)
- myh6: marker via orthology, IEA based on Myh6 (Rno)
- myh7: marker via orthology, IEA based on Myh6 (Rno)
- myh7l: marker via orthology, IEA based on Myh7 (Rno)
- ncam1a: marker via orthology, IEA based on Ncam1 (Rno)
- ncam1b: marker via orthology, IEA based on Ncam1 (Rno)
- nfe2l2a: implicated via orthology, IEA based on Nfe2l2 (Rno)
- nfkbiab: marker via orthology, IEA based on Nfkbia (Rno)
- ngfa: implicated via orthology, IEA based on NGF (Hsa)
- ngfb: implicated via orthology, IEA based on NGF (Hsa)
- nlrc11: marker via orthology, IEA based on Nlrp3 (Rno)
- nlrc7: marker via orthology, IEA based on Nlrp3 (Rno)
- nlrc8: marker via orthology, IEA based on Nlrp3 (Rno)
- nlrc9: marker via orthology, IEA based on Nlrp3 (Rno)
- nlrp12l: marker via orthology, IEA based on Nlrp3 (Rno)
- nlrp3: marker via orthology, IEA based on Nlrp3 (Rno)
- nlrp3l2: marker via orthology, IEA based on Nlrp3 (Rno)
- nos2a: marker via orthology, IEA based on Nos2 (Rno)
- nos2b: marker via orthology, IEA based on Nos2 (Rno)
- nppa: implicated via orthology, IEA based on NPPA (Hsa)
- nppb: implicated via orthology, IEA based on NPPB (Hsa)
- npr1a: implicated via orthology, IEA based on NPR1 (Hsa)
- npr1b: implicated via orthology, IEA based on NPR1 (Hsa)
- nr1h3: implicated via orthology, IEA based on NR1H3 (Hsa)
- nrg1: implicated via orthology, IEA based on NRG1 (Hsa)
- ntd5: implicated via orthology, IEA based on APOH (Hsa), Apoh (Rno)
- opa1: marker via orthology, IEA based on Opa1 (Rno)
- oprd1b: implicated via orthology, IEA based on Oprd1 (Rno)
- oprk1: implicated via orthology, IEA based on Oprk1 (Rno)
- pappaa: implicated via orthology, IEA based on PAPPA (Hsa)
- pappab: implicated via orthology, IEA based on PAPPA (Hsa)
- pcsk2 (proprotein convertase subtilisin/kexin type 2): implicated via orthology, IEA based on PCSK2 (Hsa)
- pde5ab: implicated via orthology, IEA based on Pde5a (Rno)
- pdgfd: marker via orthology, IEA based on Pdgfd (Rno)
- pebp1: marker via orthology, IEA based on Pebp1 (Rno)
- pecam1a: implicated via orthology, IEA based on PECAM1 (Hsa)
- pecam1b: implicated via orthology, IEA based on PECAM1 (Hsa)
- pgfa: implicated via orthology, IEA based on PGF (Hsa), Pgf (Rno)
- pgfb: implicated via orthology, IEA based on PGF (Hsa)
- phactr1: implicated via orthology, IEA based on PHACTR1 (Hsa) | marker via orthology, IEA based on PHACTR1 (Hsa), Phactr1 (Rno)
- pla2g7: marker via orthology, IEA based on PLA2G7 (Hsa)
- plat: implicated via orthology, IEA based on PLAT (Hsa)
- plaua: implicated via orthology, IEA based on PLAU (Hsa) | marker via orthology, IEA based on Plau (Rno)
- plaub (plasminogen activator, urokinase b): marker via orthology, IEA based on Plau (Rno) | implicated via orthology, IEA based on PLAU (Hsa)
- plcb1: marker via orthology, IEA based on Plcb1 (Rno)
- pln1: implicated via orthology, IEA based on Pln (Rno)
- pon1: implicated via orthology, IEA based on PON1 (Hsa)
- postna: marker via orthology, IEA based on Postn (Rno)
- pparaa (peroxisome proliferator-activated receptor alpha a): implicated via orthology, IEA based on PPARA (Hsa)
- pparab: implicated via orthology, IEA based on PPARA (Hsa)
- ppargc1a: marker via orthology, IEA based on PPARGC1A (Hsa), Ppargc1a (Rno)
- proca (protein C (inactivator of coagulation factors Va and VIIIa), a): marker via orthology, IEA based on PROC (Hsa)
- psma6a: implicated via orthology, IEA based on PSMA6 (Hsa)
- psma6b: implicated via orthology, IEA based on PSMA6 (Hsa)
- psma6l: implicated via orthology, IEA based on PSMA6 (Hsa)
- ptgis: implicated via orthology, IEA based on PTGIS (Hsa)
- ptgs2a: implicated via orthology, IEA based on PTGS2 (Hsa)
- ptgs2b: implicated via orthology, IEA based on PTGS2 (Hsa)
- ptn: marker via orthology, IEA based on Ptn (Rno)
- rad50: implicated via orthology, IEA based on Rad50 (Rno)
- ranbp1 (RAN binding protein 1): marker via orthology, IEA based on Ranbp1 (Rno)
- rbp4: marker via orthology, IEA based on RBP4 (Hsa)
- ren: marker via orthology, IEA based on REN (Hsa)
- rnasel2: implicated via orthology, IEA based on ANG (Hsa)
- rnasel3: implicated via orthology, IEA based on ANG (Hsa)
- rnh1 (ribonuclease/angiogenin inhibitor 1): marker via orthology, IEA based on Nlrp3 (Rno)
- roraa: marker via orthology, IEA based on RORA (Hsa)
- rorab: marker via orthology, IEA based on RORA (Hsa)
- rps6kb1a: marker via orthology, IEA based on Rps6kb1 (Rno)
- rps6kb1b: marker via orthology, IEA based on Rps6kb1 (Rno)
- ryr1a (ryanodine receptor 1a (skeletal)): implicated via orthology, IEA based on Ryr1 (Rno)
- ryr1b: implicated via orthology, IEA based on Ryr1 (Rno)
- s100b: marker via orthology, IEA based on S100b (Rno)
- sdc4: marker via orthology, IEA based on SDC4 (Hsa)
- sele: marker via orthology, IEA based on SELP (Hsa); IEA based on SELP (Hsa), Selp (Rno) | implicated via orthology, IEA based on SELP (Hsa)
- selp: marker via orthology, IEA based on SELP (Hsa), Selp (Rno); IEA based on SELP (Hsa) | implicated via orthology, IEA based on SELP (Hsa)
- serpine1: implicated via orthology, IEA based on SERPINE1 (Hsa); IEA based on Serpine1 (Rno)
- sfrp2: marker via orthology, IEA based on Sfrp2 (Rno)
- shha: implicated via orthology, IEA based on Shh (Rno)
- shhb: implicated via orthology, IEA based on Shh (Rno)
- si:ch211-114l13.1: marker via orthology, IEA based on Nlrp3 (Rno)
- si:ch211-125e6.11: marker via orthology, IEA based on Reg1a (Rno)
- si:ch211-125e6.12: marker via orthology, IEA based on Reg1a (Rno)
- si:ch211-125e6.13: marker via orthology, IEA based on Reg1a (Rno)
- si:ch211-125e6.14: marker via orthology, IEA based on Reg1a (Rno)
- si:ch211-125e6.5: marker via orthology, IEA based on Reg1a (Rno)
- si:ch211-133h13.1: marker via orthology, IEA based on Nlrp3 (Rno)
- si:ch211-149a19.3: marker via orthology, IEA based on Nlrp3 (Rno)
- si:ch211-15j1.1: marker via orthology, IEA based on Nlrp3 (Rno)
- si:ch211-181d7.1: marker via orthology, IEA based on Nlrp3 (Rno)
- si:ch211-181d7.2: marker via orthology, IEA based on Nlrp3 (Rno)
- si:ch211-187g4.1: marker via orthology, IEA based on Nlrp3 (Rno)
- si:ch211-196h16.5: marker via orthology, IEA based on Nlrp3 (Rno)
- si:ch211-196h24.1: marker via orthology, IEA based on Nlrp3 (Rno)
- si:ch211-197e7.1: marker via orthology, IEA based on Nlrp3 (Rno)
- si:ch211-204c21.1: implicated via orthology, IEA based on Dab2 (Rno)
- si:ch211-207e19.2: marker via orthology, IEA based on Nlrp3 (Rno)
- si:ch211-213a13.5: marker via orthology, IEA based on Nlrp3 (Rno)
- si:ch211-217a12.1: marker via orthology, IEA based on Gpt (Rno)
- si:ch211-226m16.2: marker via orthology, IEA based on CHI3L1 (Hsa)
- si:ch211-226o13.1: marker via orthology, IEA based on Nlrp3 (Rno)
- si:ch211-232d10.1: marker via orthology, IEA based on Nlrp3 (Rno)
- si:ch211-261n11.8: marker via orthology, IEA based on Tnfrsf14 (Rno)
- si:ch211-278p9.2 (si:ch211-278p9.2): marker via orthology, IEA based on Nlrp3 (Rno)
- si:ch211-76m11.3: marker via orthology, IEA based on Nlrp3 (Rno)
- si:ch73-168d20.1: marker via orthology, IEA based on Nlrp3 (Rno)
- si:ch73-208g10.1: marker via orthology, IEA based on Icam1 (Rno)
- si:ch73-236c18.2 (si:ch73-236c18.2): marker via orthology, IEA based on Nlrp3 (Rno)
- si:ch73-236c18.5: marker via orthology, IEA based on Nlrp3 (Rno)
- si:ch73-236c18.7: marker via orthology, IEA based on Nlrp3 (Rno)
- si:ch73-24k9.2: marker via orthology, IEA based on Nlrp3 (Rno)
- si:ch73-286h23.3: marker via orthology, IEA based on Nlrp3 (Rno)
- si:ch73-383l1.1: marker via orthology, IEA based on Erbb4 (Rno)
- si:ch73-50f9.4: marker via orthology, IEA based on Nlrp3 (Rno)
- si:dkey-11n14.1: marker via orthology, IEA based on Nlrp3 (Rno)
- si:dkey-121n8.5: marker via orthology, IEA based on Nlrp3 (Rno)
- si:dkey-121n8.7: marker via orthology, IEA based on Nlrp3 (Rno)
- si:dkey-165e24.1: marker via orthology, IEA based on Nlrp3 (Rno)
- si:dkey-165o8.1: marker via orthology, IEA based on Nlrp3 (Rno)
- si:dkey-178j11.5: marker via orthology, IEA based on Nlrp3 (Rno)
- si:dkey-222h21.3: marker via orthology, IEA based on Nlrp3 (Rno)
- si:dkey-222h21.4: marker via orthology, IEA based on Nlrp3 (Rno)
- si:dkey-222h21.5 (si:dkey-222h21.5): marker via orthology, IEA based on Nlrp3 (Rno)
- si:dkey-222h21.8: marker via orthology, IEA based on Nlrp3 (Rno)
- si:dkey-230i18.2: marker via orthology, IEA based on Nlrp3 (Rno)
- si:dkey-23c22.5: marker via orthology, IEA based on Tnfrsf14 (Rno)
- si:dkey-23c22.9: marker via orthology, IEA based on Tnfrsf14 (Rno)
- si:dkey-23k10.2: marker via orthology, IEA based on Nlrp3 (Rno)
- si:dkey-241l7.2: marker via orthology, IEA based on Reg1a (Rno)
- si:dkey-241l7.4: marker via orthology, IEA based on Reg1a (Rno)
- si:dkey-241l7.5: marker via orthology, IEA based on Reg1a (Rno)
- si:dkey-241l7.6: marker via orthology, IEA based on Reg1a (Rno)
- si:dkey-257e4.2: marker via orthology, IEA based on Nlrp3 (Rno)
- si:dkey-26m3.3: marker via orthology, IEA based on Nlrp3 (Rno)
- si:dkey-29j8.1 (si:dkey-29j8.1): marker via orthology, IEA based on Nlrp3 (Rno)
- si:dkey-63b1.1: marker via orthology, IEA based on Bdkrb2 (Rno)
- si:dkey-71l4.3: marker via orthology, IEA based on Nlrp3 (Rno)
- si:dkey-71l4.4: marker via orthology, IEA based on Nlrp3 (Rno)
- si:dkey-7i4.1: marker via orthology, IEA based on Nlrp3 (Rno)
- si:dkey-82i20.1: marker via orthology, IEA based on Nlrp3 (Rno)
- si:dkeyp-100h4.1: marker via orthology, IEA based on Nlrp3 (Rno)
- si:dkeyp-15a6.2: marker via orthology, IEA based on Nlrp3 (Rno)
- si:dkeyp-77c4.1: marker via orthology, IEA based on Nlrp3 (Rno)
- slc27a1a: marker via orthology, IEA based on Slc27a1 (Rno)
- slc27a1b: marker via orthology, IEA based on Slc27a1 (Rno)
- slc27a6: marker via orthology, IEA based on Slc27a6 (Rno)
- smad2: marker via orthology, IEA based on Smad2 (Rno)
- smad4a: marker via orthology, IEA based on Smad4 (Rno)
- smad4b: marker via orthology, IEA based on Smad4 (Rno)
- smtla: implicated via orthology, IEA based on GH1 (Hsa)
- smtlb: implicated via orthology, IEA based on GH1 (Hsa)
- smyhc1: marker via orthology, IEA based on Myh6 (Rno), Myh7 (Rno)
- smyhc2: marker via orthology, IEA based on Myh6 (Rno), Myh7 (Rno)
- smyhc3: marker via orthology, IEA based on Myh6 (Rno), Myh7 (Rno)
- socs1a: marker via orthology, IEA based on Socs1 (Rno)
- socs1b: marker via orthology, IEA based on Socs1 (Rno)
- sod1: implicated via orthology, IEA based on SOD1 (Hsa)
- sod2 (superoxide dismutase 2, mitochondrial): marker via orthology, IEA based on SOD2 (Hsa), Sod2 (Rno) | implicated via orthology, IEA based on Sod2 (Rno)
- sod3a: implicated via orthology, IEA based on SOD3 (Hsa)
- sod3b: implicated via orthology, IEA based on SOD3 (Hsa)
- sparc: marker via orthology, IEA based on Sparc (Rno)
- spp1: implicated via orthology, IEA based on SPP1 (Hsa)
- srsf1a: implicated via orthology, IEA based on Srsf1 (Rno)
- srsf1b: implicated via orthology, IEA based on Srsf1 (Rno)
- tbx5a: implicated via orthology, IEA based on Tbx5 (Rno)
- tek: marker via orthology, IEA based on Tek (Rno)
- tfpia: implicated via orthology, IEA based on TFPI (Hsa)
- tgfb1a: marker via orthology, IEA based on Tgfb1 (Rno) | implicated via orthology, IEA based on TGFB1 (Hsa)
- tgfb1b: implicated via orthology, IEA based on TGFB1 (Hsa)
- tgfb2: marker via orthology, IEA based on Tgfb2 (Rno)
- tgfbr1a: marker via orthology, IEA based on Tgfbr1 (Rno)
- tgfbr1b: marker via orthology, IEA based on Tgfbr1 (Rno)
- tgfbr2a: marker via orthology, IEA based on Tgfbr2 (Rno)
- tgfbr2b (transforming growth factor beta receptor 2b): marker via orthology, IEA based on Tgfbr2 (Rno)
- th: implicated via orthology, IEA based on TH (Hsa)
- thbs1a: marker via orthology, IEA based on Thbs1 (Rno)
- tlr4ba: implicated via orthology, IEA based on TLR4 (Hsa)
- tnca (tenascin Ca): marker via orthology, IEA based on Tnc (Rno)
- tncb: marker via orthology, IEA based on Tnc (Rno)
- tnfa: marker via orthology, IEA based on Tnf (Rno) | implicated via orthology, IEA based on LTA (Hsa)
- tnfb: implicated via orthology, IEA based on LTA (Hsa)
- tnfrsf11b: marker via orthology, IEA based on TNFRSF11B (Hsa)
- tnfrsf14: marker via orthology, IEA based on Tnfrsf14 (Rno)
- tnfrsf1a: implicated via orthology, IEA based on Tnfrsf1a (Rno)
- tnfrsf1b: marker via orthology, IEA based on Tnfrsf1b (Rno)
- tnfsf11: marker via orthology, IEA based on TNFSF11 (Hsa)
- tnnt2a (troponin T type 2a (cardiac)): marker via orthology, IEA based on TNNT2 (Hsa)
- tnnt2b (troponin T type 2b (cardiac)): marker via orthology, IEA based on TNNT2 (Hsa)
- tnnt2c: marker via orthology, IEA based on TNNT2 (Hsa)
- trpv1: implicated via orthology, IEA based on Trpv1 (Rno)
- ttn.1 (titin, tandem duplicate 1): marker via orthology, IEA based on Ttn (Rno)
- ttn.2: marker via orthology, IEA based on Ttn (Rno)
- txna: marker via orthology, IEA based on TXN (Hsa)
- txnb: marker via orthology, IEA based on TXN (Hsa)
- uts2a: marker via orthology, IEA based on Uts2 (Rno)
- uts2b: marker via orthology, IEA based on Uts2 (Rno)
- vcanb: marker via orthology, IEA based on Vcan (Rno)
- vdac2: implicated via orthology, IEA based on Vdac2 (Rno)
- vegfaa (vascular endothelial growth factor Aa): marker via orthology, IEA based on VEGFA (Hsa), Vegfa (Rno) | implicated via orthology, IEA based on Vegfa (Rno)
- vegfab: implicated via orthology, IEA based on Vegfa (Rno) | marker via orthology, IEA based on VEGFA (Hsa), Vegfa (Rno)
- vegfba: implicated via orthology, IEA based on VEGFB (Hsa)
- vegfbb: implicated via orthology, IEA based on VEGFB (Hsa)
- vwf: marker via orthology, IEA based on Vwf (Rno)
- wrn: implicated via orthology, IEA based on WRN (Hsa)
- xrcc3 (X-ray repair complementing 3): implicated via orthology, IEA based on XRCC3 (Hsa)
- ybx1: marker via orthology, IEA based on Ybx1 (Rno)
- zeb2a: marker via orthology, IEA based on Zeb2 (Rno)
- zeb2b: marker via orthology, IEA based on Zeb2 (Rno)
- zgc:153631: marker via orthology, IEA based on Tnfrsf14 (Rno)
- zgc:172053 (zgc:172053): marker via orthology, IEA based on Reg1a (Rno)
- zgc:86598: marker via orthology, IEA based on Csnk2a1 (Rno)

Further genes annotated to more specific terms (38):
arhgap17b, baxa, c3a.3, c3a.6, c3b.1, c3b.2, cacng4a, cacng4b, casp7, dram1, dre-mir-21-1, dre-mir-21-2, dsc2l, gata5, gpx3, ifng1, ifngr2, ikbkg, il1rl1, itgam.2, mir126a, mir146a, mt-co2, ndufb5, plcg1,
ptena, ptenb, rhoaa, rhoab, rhoac, rhoca, rhocb, sdhb, serping1, sqstm1, tbx1, zeb1b, zgc:153993

Disease: myocardial infarction
A coronary artery disease characterized by myocardial cell death (myocardial necrosis) due to prolonged ischaemia.
Identifier: DOID:5844
Synonyms: Cardiovascular Stroke; cardiovascular strokes; heart attack; Heart Attacks; LRP8-RELATED CONDITION; Myocardial Infarct
Parent terms: is a coronary artery disease; is a Myocardial Ischemia
Child terms with annotated genes: anterolateral myocardial infarction (1); acute myocardial infarction (57)
